# negative regulation of nephron tubule epithelial cell differentiation

Organism: Sus scrofa
Source: Gene Ontology annotations
Aspect: biological process
Evidence codes: IEA electronic annotation

Any process that decreases the frequency, rate or extent of nephron tubule epithelial cell differentiation.

Genes annotated directly (1):
- OSR1 (odd-skipped related transcription factor 1): involved in, IEA

Further genes annotated to more specific terms (1):
STAT1

Identifier: GO:0072183
Parent terms: is a regulation of nephron tubule epithelial cell differentiation; is a negative regulation of kidney development; is a negative regulation of epithelial cell differentiation involved in kidney development
Regulates: negatively regulates nephron tubule epithelial cell differentiation
Child terms with annotated genes: negative regulation of metanephric nephron tubule epithelial cell differentiation (1)
